Gene list: SNX2
Species: Homo sapiens
Database: Enrichr library BioPlex 2017
Set type: proteins that physically interact with the named protein or belong to its complex
Resource: http://bioplex.hms.harvard.edu/

Genes (16):
C11orf42 C1orf87 CASTOR3P CYB5A CYP1A1 DNM3 DYNLT2B FAM221A HENMT1 POTEB SNX1 SNX32 TREML2 TRIM17 USP46 VAPB
